# regulation of protein kinase B signaling (GO:0051896)

Organism: Rattus norvegicus
Source: miEAA, GO Annotations indirect mature

microRNAs (10):
- rno-miR-1-3p
- rno-miR-132-3p
- rno-miR-144-3p
- rno-miR-21-3p
- rno-miR-21-5p
- rno-miR-212-3p
- rno-miR-216a-5p
- rno-miR-26a-5p
- rno-miR-26b-5p
- rno-miR-351-5p
